ZBTB7B (zinc finger and BTB domain containing 7B) (part 2 of 2)
Homo sapiens, GTRD 20.06

Method: at least one ChIP-seq meta-cluster of the factor in the promoter, -1000 to +100 bp from the transcription start site

Bound genes, continued:
JKAMP, JMJD8, JPT1, JRK, JTB, JTB-DT, JUN, JUP, KANSL2, KANSL3, KAT6B, KAT7, KATNIP, KAZALD1, KAZN, KBTBD3, KBTBD4, KBTBD6, KBTBD6-DT, KCNAB2, KCNH3, KCNIP2, KCNK1, KCNN1, KCNQ1OT1,
KCNS3, KCTD10, KCTD16, KCTD17, KCTD2, KCTD21-AS1, KCTD9, KDELR1, KDF1, KDM1A, KDM2B, KDM3A, KDM4A, KDM8, KEAP1, KHSRP, KIAA0753, KIAA0825, KIAA1328, KIAA1671, KIF14, KIF18A, KIF1B, KIF20A, KIF23,
KIF23-AS1, KIF27, KIF2A, KIF3A, KIF3B, KIF9, KIFC1, KIFC2, KLC1, KLF2, KLF2-DT, KLHDC10, KLHDC9, KLHL18, KLHL22, KLHL26, KLHL28, KNOP1, KNTC1, KPNA3, KPNA4, KPNB1, KPNB1-DT, KPTN, KRT8,
KTI12, L2HGDH, L3HYPDH, L3MBTL2, LAD1, LAMC2, LAMP1, LAP3, LARP7, LARS1, LASP1, LBHD1, LCA5, LCLAT1, LCMT2, LCORL, LDAH, LDB1, LEF1-AS1, LEKR1, LEMD3, LENG1, LENG8, LENG8-AS1, LENG9,
LEPROTL1, LETM2, LETMD1, LFNG, LIAT1, LIMA1, LIN37, LIN54, LIN7C, LIN9, LINC00112, LINC00240, LINC00339, LINC00479, LINC00910, LINC01003, LINC01011, LINC01091, LINC01126, LINC01132, LINC01133, LINC01275, LINC01278, LINC01342, LINC01431,
LINC01572, LINC01635, LINC01778, LINC01844, LINC01852, LINC01970, LINC02018, LINC02026, LINC02029, LINC02166, LINC02288, LINC02454, LINC02614, LINC02633, LINC02747, LINC03009, LINC03014, LINC03015, LINC03040, LINC03065, LINS1, LIPT1, LITAF, LL0XNC01-250H12.3, LMAN2L,
LMBRD1, LMBRD2, LMF1, LMNA, LMNB1, LMNB1-DT, LMNTD1, LMO4, LMO7, LNC-LBCS, LNP1, LOC100287290, LOC100507053, LOC100652758, LOC101926907, LOC101927344, LOC101928053, LOC101929657, LOC102606466, LOC105370047, LOC105370103, LOC105370921, LOC105371430, LOC105372165, LOC105372480,
LOC105378482, LOC107986277, LOC122526780, LOC124900193, LOC124900316, LOC124900339, LOC124900562, LOC124902629, LOC124903629, LOC124904795, LOC124904890, LOC124904917, LOC124909376, LOC389602, LOC401913, LOH12CR2, LONP1, LPCAT3, LPCAT4, LPIN2, LPXN, LRCH3, LRCH4, LRGUK, LRIF1,
LRIG2, LRIG2-DT, LRP12, LRP3, LRP6, LRPAP1, LRRC1, LRRC10B, LRRC23, LRRC27, LRRC37A5P, LRRC40, LRRC43, LRRC46, LRRC49, LRRC51, LRRC56, LRRC57, LRRC73, LRRC74B, LRRC8C, LRRC8C-DT, LRRIQ1, LRRIQ3, LRWD1,
LUC7L, LY75, LY75-CD302, LYPD5, LYRM1, LYRM2, LYRM4, LYRM7, LZIC, LZTFL1, MACC1, MACIR, MACROD2, MAFA, MAFG, MAFK, MALSU1, MAN1B1, MAN1B1-DT, MANBAL, MAP1A, MAP1LC3B, MAP2K1, MAP2K7, MAP3K11,
MAP3K12, MAP3K14, MAP3K5, MAP3K9, MAP3K9-DT, MAP4K1, MAPDA, MAPK1, MAPK10, MAPK15, MAPK7, MAPKAPK3, MAPRE2, MAPRE3, MARCHF6, MARCHF6-DT, MARCHF8, MARCHF9, MARCOL, MARK3, MAT2A, MAT2B, MATCAP1, MATCAP2, MAU2,
MAZ, MBD4, MBTPS1, MC5R, MCAT, MCCC2, MCEE, MCF2L2, MCFD2, MCM7, MCMBP, MCOLN1, MCOLN2, MCRIP2, MDH1, MDH1B, MDH2, MDM4, MDN1, MDP1, MEAF6, MEAK7, MECOM, MED14, MED18,
MED26, MED29, MED31, MED4, MED9, MEF2C, MEMO1, MEPCE, METTL13, METTL15, METTL25, METTL26, METTL3, MFN1, MFN2, MFSD1, MGAT1, MGAT4B, MGST2, MIB2, MICB, MICOS10, MICOS10-DT, MICOS13, MICU2,
MIER1, MIF, MILIP, MINDY1, MINDY4, MINK1, MIOS, MIPEP, MIPEPP3, MIR1302-3, MIR3912, MIR3913-1, MIR4488, MIR4512, MIR4638, MIR4665, MIR4727, MIR4999, MIR5188, MIR548AL, MIR638, MIR6790, MIR6853, MIRLET7I, MIRLET7IHG,
MISP, MITD1, MKNK1, MKRN1, MKRN2, MKS1, MLEC, MLF1, MLF1-DT, MLF2, MLPH, MMACHC, MMADHC, MMP11, MMP15, MMS19, MNS1, MNT, MOCS3, MOGS, MOK, MORF4L2, MORN2, MORN3, MORN4,
MORN5, MOSPD2, MOSPD3, MPC2, MPDU1-AS1, MPHOSPH10, MPIG6B, MPLKIP, MPV17L2, MPZL3, MRM1, MRPL1, MRPL10, MRPL15, MRPL18, MRPL20-AS1, MRPL27, MRPL30, MRPL33, MRPL39, MRPL40, MRPL44, MRPL49, MRPL51, MRPL54,
MRPL55, MRPS21, MRPS23, MRPS28, MRPS31, MRPS31P5, MRPS33, MS4A8, MSH2, MSH5, MSH5-SAPCD1, MSH6, MSL3, MSMO1, MSMP, MSRB2, MTERF4, MTF1, MTF2, MTHFD2L, MTHFSD, MTMR10, MTMR11, MTNAP1, MTUS2,
MTX1, MUL1, MVB12A, MVK, MXD3, MXI1, MYADM, MYCBP, MYD88, MYG1, MYH10, MYH9, MYH9-DT, MYL5, MYL6, MYL6B, MYL6B-AS1, MYNN, MYO15B, MYO19, MYO5B, MYPOP, MZF1, MZT1, N4BP2L2,
NAA20, NAA35, NAA38, NAA40, NAB2, NABP2, NACAD, NADK, NAGA, NAIF1, NANP, NAP1L1, NARS1, NAT10, NAT14, NBPF1, NBPF19, NBR1, NBR2, NCAPD2, NCAPD3, NCAPG, NCBP2, NCBP2AS2, NCEH1,
NCOA5, NCOR2, NDRG4, NDUFA12, NDUFA2, NDUFA5, NDUFA8, NDUFAF5, NDUFS3, NDUFS5, NDUFV1, NDUFV1-DT, NDUFV2, NDUFV3, NECAB2, NECAP2, NEK10, NEK11, NEK2, NEK2-DT, NEK4, NELFA, NELFE, NEMP1, NET1,
NEURL4, NFATC2IP, NFE2L1, NFE2L1-DT, NFKBIL1, NFKBIZ, NFU1, NICOL1, NIF3L1, NIP7, NIPA1, NIPBL, NKAIN4, NKAPD1, NKAPP1, NKTR, NLE1, NLK, NLRP14, NME2, NME6, NME7, NME9, NMNAT1, NOD1,
NOL6, NOP10, NOSIP, NOVA1, NOVA1-DT, NPC2, NPDC1, NPHP1, NPHP4, NPHS1, NPM1, NPNT, NQO1, NQO1-DT, NQO2, NR1H2, NR2F1, NR2F1-AS1, NR2F2, NR6A1, NRAV, NRDE2, NRL, NRP1, NRSN2,
NSD3, NSDHL, NSL1, NSMCE3, NT5C3A, NUBP2, NUBPL, NUCB2, NUCKS1, NUDC, NUDCD1, NUDCD3, NUDT2, NUDT22, NUDT3, NUDT4, NUDT5, NUFIP1, NUMA1, NUP153, NUP155, NUP205, NUP42, NUP62CL, NUP93-DT,
NUS1, NUTM1, NYAP1, OASL, OAZ2, OCIAD1, OCLN, ODAD1, ODAD3, ODAD4, ODF2, ODF2L, OGFOD2, OLMALINC, OPA3, OR2F1, ORAI3, ORC2, ORC5, ORC6, ORMDL1, ORMDL2, OS9, OSBP, OSBPL3,
OSBPL8, OSCP1, OSER1, OSER1-DT, OTUB1, OTUD4, OTUD5, OTUD6B, OTUD6B-AS1, OVCA2, OXNAD1, P2RX6, P3H2, P4HA1, P4HTM, PA2G4, PABPN1, PACRG, PACRGL, PACSIN2, PADI4, PAF1, PAIP2B, PAK1IP1, PAK4,
PALLD, PANK2, PANK3, PANO1, PARD6A, PARL, PARP16, PARP3, PARP8, PARP9, PARS2, PASK, PAXBP1, PBX1, PBX2, PBX4, PCBP1, PCBP1-AS1, PCBP2, PCCA, PCF11, PCGF1, PCGF3, PCID2, PCK2,
PCLAF, PCM1, PCNA, PCNP, PCNX3, PCNX4, PCNX4-DT, PCSK4, PCSK9, PCYT1A, PDCD10, PDCD11, PDCD6, PDCL3, PDE4A, PDE4C, PDXK, PDXP, PDXP-DT, PEAK1, PEBP4, PEF1, PELI1, PER1, PES1,
PEX1, PEX11A, PEX11G, PEX13, PEX14, PEX16, PEX39, PEX5, PFDN1, PFDN4, PFDN5, PFKFB2, PFKFB4, PFN2, PGAP4, PGD, PGLS, PGLS-DT, PGM2L1, PHC1, PHC3, PHF1, PHF20, PHLDA1, PHLDA1-AS1,
PHOSPHO2, PHTF1, PHTF2, PHYKPL, PI4KB, PIAS4, PIBF1, PICK1, PIERCE2, PIF1, PIGA, PIGL, PIGO, PIGO-AS1, PIGW, PIGX, PIH1D1, PIH1D2, PIK3R2, PIK3R4, PIN1, PIN1-DT, PINX1, PIP5K1A, PITHD1,
PITRM1, PIWIL2, PJA2, PJVK, PKIG, PKNOX1, PKP4, PLA2G15, PLAC9, PLBD1, PLBD1-AS1, PLCD3, PLEC, PLEKHO2, PLIN5, PLK4, PLOD3, PLPBP, PLPP3, PLPP5, PLSCR4, PLXNB1, PMEL, PMPCB, PMS1,
PMS2CL, PMS2P3, PNMA1, PNP, PNPLA2, PNPLA6, PNPLA7, PNPT1, PNRC1, PNRC1-DT, POC1A, POC5, POFUT2, POLD2, POLD3, POLDIP2, POLG, POLG-DT, POLI, POLL, POLR1B, POLR1C, POLR1H, POLR1HASP, POLR2B,
POLR2F, POLR2G, POLR2M, POLR3F, POLR3H, POLR3K, POLRMT, POMT2, POP4, POR, POU2AF1, PPAN, PPAN-P2RY11, PPARG, PPCDC, PPFIA3, PPIAP46, PPIE, PPIL3, PPIL6, PPIP5K2, PPM1G, PPM1H, PPP1R11, PPP1R14B,
PPP1R14B-AS1, PPP1R15B, PPP1R18, PPP1R21, PPP1R37, PPP1R3B, PPP1R3E, PPP1R7, PPP2R1A, PPP2R3C, PPP2R5B, PPP2R5C, PPP2R5E, PPP5C, PPP6R1, PPP6R3, PRANCR, PRCC, PRDM1, PRDM4, PRDM8, PRDX2, PREPL, PRH1, PRH1-PRR4,
PRIM1, PRKAB2, PRKACA, PRKAR1A, PRKAR2B, PRKCI, PRKCSH, PRKN, PRKRA, PRMT3, PRMT5, PRMT5-DT, PRORP, PROSER3, PRPF40A, PRPSAP1, PRR14L, PRR29, PRR4, PRRC1, PRRC2A, PRSS16, PRSS22, PRUNE1, PSCA,
PSENEN, PSMA1, PSMA3-AS1, PSMA5, PSMB5, PSMB6, PSMB7, PSMC3IP, PSMC4, PSMC5, PSMD12, PSMD13, PSMD3, PSME2, PSME2P3, PSME3, PSME3IP1, PTDSS2, PTEN, PTGES3L, PTGES3L-AARSD1, PTGR1, PTMS, PTPN1, PTPN13,
PTPN21, PTPN4, PTPRO, PTRHD1, PUM1, PURA, PURB, PUS10, PUS7L, PWP1, PYROXD1, QPCTL, QRICH1, QTMAN, QTRT1, QTRT2, R3HCC1L, R3HDML-AS1, RAB11A, RAB11B, RAB11B-AS1, RAB11FIP2, RAB11FIP3, RAB23, RAB25,
RAB26, RAB28, RAB30, RAB30-DT, RAB36, RAB3IL1, RAB3IP, RAB3IP-DT, RAB5B, RAB5IF, RAB8A, RACK1, RAD17, RAD23B, RAD50, RAD52, RAD9A, RAF1, RAG2, RALB, RALGAPA1, RALGAPA2, RALY, RANBP10, RANBP2,
RARA, RASA1, RASAL2, RASAL2-AS1, RASGEF1B, RASGRP3, RBBP5, RBBP6, RBFADN, RBKS, RBM12B, RBM12B-DT, RBM22, RBM23, RBM25, RBM26, RBM26-AS1, RBM4, RBM47, RBM5, RBM6, RBMS1, RBSN, RCC1, RCHY1,
RCOR3, REEP6, REG4, REL, REL-DT, RERE, RETREG2, RFC2, RFC5, RFK, RFX1, RFX2, RFX3, RGL1, RGS9, RGS9BP, RHBDD2, RHOA, RHOB, RHPN1, RHPN1-AS1, RIBC1, RIBC2, RIC8B, RILPL2,
RIMOC1, RIN1, RINT1, RIPOR1, RLF, RLIG1, RMI1, RMP24P1, RMRP, RN7SK, RN7SKP175, RN7SL2, RN7SL346P, RNASE11, RNASE4, RNASEH2A, RND2, RNF139, RNF139-DT, RNF14, RNF141, RNF157-AS1, RNF181, RNF19B, RNF20,
RNF213-AS1, RNF216, RNF216P1, RNF220, RNF25, RNF31, RNF32, RNF32-DT, RNF40, RNF41, RNF43, RNF5, RNF8, RNFT2, RNH1, RNPS1, RNU6-92P, RNU7-195P, RNVU1-4, RNVU1-6, RO60, ROBO3, ROPN1L, RP2, RPA3,
RPF2, RPGR, RPGRIP1L, RPL13, RPL13A, RPL18, RPL22L1, RPL23AP79, RPL26L1, RPL26L1-AS1, RPL27, RPL28, RPL3, RPL30, RPL32P27, RPL34, RPL34-DT, RPL35A, RPL36, RPL37A, RPL37A-DT, RPL4, RPL6, RPL7L1, RPL7L1P8,
RPL8, RPN1, RPP14, RPP38, RPS14, RPS19, RPS20P28, RPS21, RPS21-DT, RPS26, RPS27A, RPS27L, RPS3, RPS6KA1, RPS6KB2, RPS6KL1, RPS7, RPSAP31, RPUSD3, RPUSD4, RRAGA, RRAGC-DT, RRN3P1, RRP12, RRP9,
RSPH1, RSPH1-DT, RSPH14, RSPH3, RSPH4A, RSPRY1, RSRC2, RSU1, RTEL1, RTEL1-TNFRSF6B, RTF1, RTF2, RTKN, RTL5, RUBCN, RUFY1, RUFY2, RUNDC1, RUNDC3B, RUVBL1, S100A11, S100A2, S100A6, S100PBP, SACK1E,
SACK1H, SAE1, SAMD4B, SANBR, SAP18, SARAF, SARNP, SAXO1, SAXO2, SAXO4, SBDS, SCAF1, SCAMP1-AS1, SCAMP2, SCARNA13, SCARNA2, SCD, SCRN2, SCYL3, SDCBP, SDCBP2-AS1, SDCCAG8, SDF2, SDHAP4, SDR42E1,
SEC22C, SEC23B, SEC23IP, SEC31A, SEC61G, SEC61G-DT, SECISBP2, SECISBP2L, SEL1L2, SELENOF, SELENOI, SELENOW, SEMA4B, SENP2, SEPTIN1, SEPTIN2, SEPTIN9, SERINC2, SERPINB8, SERPINH1, SERPINI1, SERTAD1, SERTAD3, SETD4, SETD9,
SETDB2, SF1, SF3A1, SF3A3, SF3B4, SF3B5, SF3B6, SFI1, SFPQ, SFR1, SFT2D1, SFXN2, SGK2, SGK3, SGO2, SGSM2, SGTA, SH2B1, SH2B3, SH2D2A, SH2D3A, SH2D6, SH3BGRL3, SHBG, SHOC2,
SHQ1, SIAH2, SIKE1, SIN3A, SIPA1L1, SIPA1L3, SIRAL1, SIRT3, SIX3, SIX3-AS1, SKIC2, SKIC8, SKIDA1, SKP1, SKP2, SLAIN2, SLBP, SLC10A7, SLC11A2, SLC12A9, SLC12A9-AS1, SLC1A5, SLC24A1, SLC25A14, SLC25A19,
SLC25A25, SLC25A27, SLC25A28, SLC25A3, SLC25A42, SLC25A45, SLC25A46, SLC25A51, SLC27A1, SLC27A4, SLC27A5, SLC29A2, SLC2A6, SLC30A5, SLC33A2, SLC35A2, SLC35A4, SLC35B2, SLC35B3, SLC35B4, SLC35C1, SLC35H1, SLC37A4, SLC38A7, SLC39A11,
SLC39A4, SLC39A6, SLC39A9, SLC3A2, SLC41A1, SLC43A2, SLC4A1AP, SLC50A1, SLC52A3, SLC5A2, SLC5A6, SLC60A2, SLC60A2-DT, SLC67A1-AS, SLC6A6, SLC9A5, SLF1, SLMAP, SMAD3, SMAD7, SMAGP, SMAP2, SMARCA5, SMARCAD1, SMARCAD1-DT,
SMC1A, SMC1B, SMC3, SMG1, SMG7, SMG7-AS1, SMIM13, SMIM14, SMIM14-DT, SMIM2-AS1, SMIM7, SMPD2, SMPD3, SMTN, SMU1, SMURF1, SNAPC1, SNAPC5, SND1, SNHG10, SNHG11, SNHG19, SNORA13, SNORA14B, SNORD15A,
SNORD43, SNORD59A, SNORD60, SNORD95, SNRNP25, SNRNP27, SNRNP70, SNRPA, SNRPB2, SNRPD2, SNRPE, SNRPF, SNRPF-DT, SNUPN, SNX10-AS1, SNX13, SNX16, SNX33, SNX8, SOCS1, SOCS4, SOCS5, SON, SORT1, SOS1,
SOWAHA, SOX2-OT, SOX8, SP1, SP2, SP3, SPAG1, SPAG16, SPAG7, SPAST, SPATA1, SPATA17, SPATA2, SPATA24, SPATA33, SPATA4, SPATA6, SPATA7, SPATC1L, SPC24, SPCS1, SPECC1, SPEF1, SPEF2, SPG21,
SPHK1, SPHK2, SPICE1, SPIN1, SPINT2, SPMIP6, SPNS1, SPR, SPRED1, SPRING1, SPRY1, SPRY4, SPRYD3, SPSB1, SPSB3, SPTLC2, SPTLC3, SQLE, SQLE-DT, SQSTM1, SRCAP, SRD5A3-AS1, SREK1, SRFBP1, SRP14,
SRP14-DT, SRP68, SRPRA, SRPRB, SRRD, SRRM2, SRRM5, SRSF1, SRSF11, SRSF3, SRSF7, SSBP2, SSNA1, SSRP1, SSX2IP, ST13, ST3GAL2, STAG1, STAG1-DT, STARD10, STARD5, STARD7, STAT2, STAT6, STEAP2,
STEAP2-AS1, STIM1, STIP1, STK10, STK11IP, STK16, STK32C, STK36, STK40, STMN3, STMP1, STOML2, STPG1, STPG2, STRN, STRN4, STX8, STXBP4, STYXL1, SUCLA2, SUCLA2-AS1, SUGCT, SUGP1, SUGT1, SUGT1-DT,
SULT1B1, SUMO2, SUN2, SUOX, SUPT6H, SUPT7L, SWI5, SWSAP1, SYAP1, SYBU, SYCP2, SYF2, SYMPK, SYN2, SYNCRIP, SYNE2, SYNGAP1, SYS1, SYS1-DBNDD2, SYT12, SYT17, SYT5, SYT8, SYVN1, SZRD1,
TAB1, TACC2, TADA2B, TAF1, TAF12, TAF1A-AS1, TAF3, TAF4B, TAF5, TAF6, TAF9, TAGAP-AS1, TANK, TAOK2, TAPBP, TAPT1, TARS2, TASP1, TAT-AS1, TATDN2, TATDN3, TBC1D12, TBC1D15, TBC1D16, TBC1D17,
TBC1D19, TBC1D31, TBC1D32, TBC1D4, TBCCD1, TBCEL, TBCK, TBL2, TBL3, TBPL1, TCAF1, TCEA1, TCF12, TCF25, TCF3, TCIRG1, TCP1, TCTA, TCTN1, TCTN2, TCTN3, TDG, TDP1, TDRD10, TDRD3,
TECR, TEDC1, TENT5C, TENT5C-DT, TEP1, TET1, TEX264, TEX9, TFAP2A, TFE3, TFIP11, TFIP11-DT, TGFB3, THAP10, THAP6, THAP8, THBS3, THBS3-AS1, THEM4, THNSL1, THOC1, THOC6, THOP1, THSD4, THTPA,
TIAL1, TIGD4, TIMM21, TIMM29, TIMM50, TIPE1, TIPIN, TJP3, TLCD1, TLCD3B, TLE3, TLE6, TLN1, TM4SF19-AS1, TM4SF5, TM7SF3, TM9SF1, TM9SF4, TMA16, TMBIM4, TMBIM6, TMED10, TMED2, TMED7, TMED7-TICAM2,
TMED8, TMEM107, TMEM109-DT, TMEM126A, TMEM134, TMEM144, TMEM14C, TMEM165, TMEM170A, TMEM179B, TMEM186, TMEM209, TMEM218, TMEM219, TMEM222, TMEM231, TMEM232, TMEM234, TMEM237, TMEM238L, TMEM259, TMEM30A-DT, TMEM38A, TMEM53, TMEM60,
TMEM62, TMEM67, TMEM70, TMEM87B, TMEM8B, TMEM9, TMEM91, TMEM95, TMF1, TMIGD1, TMT1B, TMTC3, TMUB2, TMX2, TMX2-CTNND1, TMX3, TMX4, TNFRSF19, TNKS, TNNT1, TNPO1, TNRC6A, TOB2, TOGARAM1, TOM1L2,
TOMM20, TOMM34, TOMM40, TOMM40L, TOMM7, TOP1, TOR2A, TOR3A, TP53BP1, TP53TG5, TPCN1, TPGS1, TPK1, TPM1, TPM3, TPM4, TPRG1, TPRKB, TPRN, TPST1, TRAF7, TRAP1, TRAPPC6B, TRAPPC9, TRDMT1,
TREX1, TRIM2, TRIM26, TRIM29, TRIM36, TRIM39, TRIM41, TRIM52, TRIM69, TRIM7, TRIP12, TRIP13, TRIQK, TRIT1, TRMO, TRMT11, TRMT44, TRMT61A, TRPT1, TRUB2, TSACC, TSC22D1, TSC22D4, TSEN2, TSEN54,
TSG101, TSGA10, TSLIG3B, TSNAX, TSNAX-DISC1, TSNAX-DT, TSNAXIP1, TSPAN19, TSPAN3, TSPEAR-AS1, TSPYL1, TSPYL4, TSR1, TST, TTC12, TTC12-DT, TTC21A, TTC21B, TTC22, TTC23L, TTC29, TTC41P, TTC7A, TTC8, TTC9C,
TTF1, TTK, TTLL1, TTLL11, TTLL4, TTLL5, TTLL6, TTLL9, TUBA1B, TUBA1C, TUBA3FP, TUBB4B, TUBB8, TUBE1, TUBGCP5, TUFM, TULP3, TUSC2, TVP23B, TWF2, TXN2, TXNDC17, TXNL4B, TXNRD1, TYMP,
TYMS, TYSND1, TYW1B, TYW2, U2AF1L4, U2AF2, UBA5, UBALD1, UBAP1, UBB, UBC, UBE2B, UBE2D2, UBE2D3, UBE2I, UBE2O, UBE2Q1, UBE2T, UBE2Z, UBE3B, UBE4B, UBFD1, UBL3, UBL5, UBN2,
UBR7, UBXN11, UBXN2B, UBXN4, UBXN6, UCHL5, UCP2, UFD1-AS1, UFM1, UFSP1, UFSP2, UGP2, ULK3, ULK4, UMAD1, UMPS, UNC13D, UNC45A, UPF1, UPF2, UPP1, UQCC6, UQCR11, UQCRC2, URGCP,
USF1, USP11, USP2, USP2-AS1, USP21, USP30, USP32, USP48, USP5, USP54, USP8, USP9X, UTP4, UVRAG, UVSSA, VAC14, VAMP7, VARS2, VASP, Vault-3, VCF1, VCF2, VCP, VCPIP1, VDAC3,
VILL, VIM, VIM-AS1, VIRMA, VIRMA-DT, VMA12, VPS13A, VPS13C, VPS26B, VPS26C, VPS28, VPS33B, VPS33B-DT, VPS39, VPS45, VPS4B, VPS53, VPS72, VRK3, VTRNA2-1, VWA3B, VWA7, WARS2-AS1, WASHC4, WBP1,
WDCP, WDHD1, WDPCP, WDR13, WDR19, WDR20, WDR26, WDR27, WDR31, WDR35, WDR35-DT, WDR38, WDR41, WDR54, WDR55, WDR59, WDR6, WDR62, WDR73, WDR75, WDR87, WDR90, WDR93, WDTC1, WEE1,
WFDC3, WHR1, WHRN, WIPF2, WRNIP1, WSB2, WWOX, XPNPEP3, XPO1, XPR1, XRCC1, XRN2, YAE1, YAE1-DT, YARS1, YIPF2, YIPF3, YIPF5, YJU2B, YOD1, YTHDF1, YTHDF2, YWHAB, YWHAE, YWHAQ,
YWHAZ, YY1AP1, Y_RNA, Z98752.4, ZBBX, ZBED4, ZBED8L, ZBTB2, ZBTB20, ZBTB26, ZBTB3, ZBTB34, ZBTB35, ZBTB37, ZBTB4, ZBTB45, ZBTB48, ZBTB8A, ZBTB9, ZC2HC1C, ZC3H10, ZC3H3, ZC3H4, ZCCHC4, ZCCHC8,
ZCCHC9, ZCWPW1, ZDHHC1, ZDHHC17, ZDHHC23, ZEB1, ZEB1-AS1, ZFAND2A, ZFAND2A-DT, ZFAND3, ZFAND3-DT, ZFAND4, ZFAND5, ZFHX3-AS1, ZFP3, ZFP3-DT, ZFP36L2, ZFP64, ZFP90, ZFP91, ZFTRAF1, ZFYVE1, ZFYVE16, ZGRF1, ZHX1,
ZHX1-C8orf76, ZKSCAN5, ZKSCAN8, ZMAT2, ZMIZ1-AS1, ZMPSTE24, ZMYM5, ZMYND10, ZNF121, ZNF143, ZNF143-AS1, ZNF148, ZNF165, ZNF17, ZNF174, ZNF180, ZNF184, ZNF19, ZNF20, ZNF207, ZNF214, ZNF217, ZNF23, ZNF24, ZNF25,
ZNF25-DT, ZNF250, ZNF252P, ZNF263, ZNF280D, ZNF287, ZNF3, ZNF302, ZNF324, ZNF324B, ZNF335, ZNF33B, ZNF341, ZNF396, ZNF398, ZNF431, ZNF44, ZNF440, ZNF441, ZNF444, ZNF446, ZNF473, ZNF473-AS1, ZNF48, ZNF487,
ZNF497, ZNF500, ZNF517, ZNF526, ZNF546, ZNF550, ZNF564, ZNF56P, ZNF57, ZNF575, ZNF576, ZNF580, ZNF581, ZNF584, ZNF593, ZNF594, ZNF594-DT, ZNF599, ZNF623, ZNF627, ZNF628, ZNF629, ZNF639, ZNF653, ZNF687,
ZNF687-AS1, ZNF692, ZNF692-DT, ZNF7, ZNF709, ZNF713, ZNF76, ZNF764, ZNF768, ZNF770, ZNF774, ZNF775, ZNF776, ZNF782, ZNF787, ZNF821, ZNF823, ZNF837, ZNF84, ZNF84-DT, ZNF862, ZNG1B, ZNHIT1, ZNHIT2, ZNRD2,
ZNRF1, ZSCAN22, ZSCAN26, ZSCAN32, ZSWIM1, ZSWIM3, ZWILCH, ZZZ3
